# insulin receptor binding

Organism: Gallus gallus
Source: Gene Ontology annotations
Aspect: molecular function
Evidence codes: IBA biological aspect of ancestor; IEA electronic annotation

Binding to an insulin receptor.

Genes annotated directly (2):
- GRB10 (growth factor receptor bound protein 10): enables, IBA; IEA
- INS (insulin): enables, IBA

Genes annotated directly: enables, IEA (14):
- PIK3R1 (phosphoinositide-3-kinase regulatory subunit 1)
- SHC1 (SHC adaptor protein 1)
- IRS4 (insulin receptor substrate 4)
- SNX1 (sorting nexin 1)
- LMBRD1 (LMBR1 domain containing 1)
- LOC107051846 (uncharacterized LOC107051846)
- SNX4 (sorting nexin 4)
- IGF1 (insulin like growth factor 1)
- ENPP1 (ectonucleotide pyrophosphatase/phosphodiesterase 1)
- A0A8V0YJ50
- IGF2 (insulin like growth factor 2)
- IGF1R (insulin like growth factor 1 receptor)
- SORBS1 (sorbin and SH3 domain containing 1)
- CCDC88A (coiled-coil domain containing 88A)

Identifier: GO:0005158
Parent terms: is a signaling receptor binding
